Organism: Homo sapiens
Source: DisGeNET, all sources
Class: Disease or Syndrome

Score 0.3 or more (1):
- ANKH (ANKH inorganic pyrophosphate transport regulator)

Score 0.1 to 0.3 (1):
- LAMA2 (laminin subunit alpha 2)

Score below 0.1, mostly text-mined (43):
ANK1, DAG1, POMT1, JAK2, POMT2, CAPN3, TGFB1, ACTN3, BGN, VPS51, CAD, CHKB, COL6A3, ACE, DMD, FKTN, FGFR3, GHR, GJA1, IFNA1, IFNA2, IFNA13, IGF2R, ITGA7, LAMB1,
LGALS4, LMNA, MPI, PDGFRB, PPARG, ROM1, SGCA, ST3GAL4, SOX9, SRC, TIMP1, VAV1, CCDC6, DYSF, TNFSF11, CD177, FKRP, B4GALNT2

Disease: CRANIOMETAPHYSEAL DYSPLASIA, AUTOSOMAL DOMINANT
UMLS: C1852502
